Organism: Homo sapiens
Source: Harmonizome dataset GO Biological Process Annotations 2025
Set type: biological process
Association: gene-biological process associations from curated gene annotations
Measurement: association by literature curation

Genes (57):
ACTL6A, ACTR2, ARID2, ARTN, BRD8, CREBBP, DMAP1, EP400, EPC1, EPC2, ERCC2, ERCC6, FANCB, FUS, HDGFL2, HELQ, HMCES, ING3, KAT5, KHDC3L, KMT5B, KMT5C, LRIF1, MAD2L2, MBTD1,
MEAF6, MORF4L1, MORF4L2, MRGBP, MRNIP, OOEP, PARP1, PAXIP1, PELI1, PIAS4, POTEF, PRDM9, PRMT1, RAD51AP1, RNF126, RNF8, RUVBL1, RUVBL2, SHLD1, SHLD2, SHLD3, TFRC, TIMELESS, TP53BP1, TRRAP,
UXT, VPS72, WAS, WDR48, WRAP53, YEATS4, ZCWPW1

Gene set: positive regulation of DNA recombination
Any process that activates or increases the frequency, rate or extent of DNA recombination. (Gene Ontology, GO_0045911)
Link: http://amigo.geneontology.org/amigo/term/GO:0045911
